# negative regulation of pancreatic amylase secretion (GO:1902277)

Organism: Mus musculus
Source: miEAA, GO Annotations indirect mature

microRNAs (12):
- mmu-miR-125a-5p
- mmu-miR-125b-5p
- mmu-miR-3099-3p
- mmu-miR-329-3p
- mmu-miR-3470b
- mmu-miR-3475-3p
- mmu-miR-351-5p
- mmu-miR-362-3p
- mmu-miR-505-5p
- mmu-miR-5114
- mmu-miR-5133
- mmu-miR-690
